Organism: Xenopus laevis
Source: Gene Ontology annotations
Aspect: molecular function
Evidence codes: IEA electronic annotation

Genes annotated directly (2):
- b3gnt5.L (UDP-GlcNAc:betaGal beta-1,3-N-acetylglucosaminyltransferase 5 L homeolog): enables, IEA
- b3gnt5.S (UDP-GlcNAc:betaGal beta-1,3-N-acetylglucosaminyltransferase 5 S homeolog): enables, IEA

GO term: lactosylceramide 1,3-N-acetyl-beta-D-glucosaminyltransferase activity
Catalysis of the reaction: a beta-D-Gal-(1->4)-beta-D-Glc-(1<->1)-Cer(d18:1(4E)) + UDP-N-acetyl-alpha-D-glucosamine = a beta-D-GlcNAc-(1->3)-beta-D-Gal-(1->4)-beta-D-Glc-(1<->1)-Cer(d18:1(4E)) + H+ + UDP.
Identifier: GO:0047256
Parent terms: is a acetylglucosaminyltransferase activity
